Organism: Caenorhabditis elegans
Source: Alliance of Genome Resources disease annotations
Evidence codes: IEA electronic annotation

Associated genes (1):
- cogc-5 (Conserved oligomeric Golgi complex subunit 5): implicated via orthology, IEA based on COG5 (Hsa)

Disease: congenital disorder of glycosylation type IIi
A congenital disorder of glycosylation type II that has material basis in a mutation of the COG5 gene on chromosome 7q22.3.
Identifier: DOID:0070261
Synonyms: carbohydrate deficient glycoprotein syndrome type IIi; CDG2I; CDG IIi; CDGIIi; CDG syndrome type IIi; COG5-CDG
Parent terms: is a congenital disorder of glycosylation type II; is a autosomal recessive disease
